# Psub4(WBbt:0004421)

Organism: Caenorhabditis elegans
Source: WormEnrichr library Anatomic Associations WormBase 2018
Set type: genes associated with an anatomical structure

Genes (17):
- gpa-16 (Guanine nucleotide-binding protein alpha-16 subunit)
- inx-3 (Innexin-3)
- lin-26 (Transcription factor lin-26)
- meg-1 (Protein meg-1)
- mes-1 (Protein mes-1)
- mes-3 (Polycomb protein mes-3)
- mrg-1 (Mortality factor related protein 1)
- nos-3 (Nanos-type domain-containing protein)
- plp-1 (Transcriptional activator plp-1)
- pos-1 (RNA-binding protein pos-1)
- scc-1 (Sister chromatid cohesion protein 1)
- sdz-33 (F-box associated domain-containing protein sdz-33)
- sdz-36 (SKN-1 Dependent Zygotic transcript)
- sdz-4 (F-box domain-containing protein)
- spn-4 (RRM domain-containing protein)
- sun-1 (Sun domain-containing protein 1)
- unc-40 (Netrin receptor unc-40)
